Organism: Mus musculus
Source: Gene Ontology annotations
Aspect: biological process
Evidence codes: IMP mutant phenotype

Genes annotated directly (1):
- Nkx2-3 (NK2 homeobox 3): acts upstream of or within, IMP PMID:10926756

GO term: post-embryonic digestive tract morphogenesis
The process, occurring during the post-embryonic phase, by which the anatomical structures of the digestive tract are generated and organized. The digestive tract is the anatomical structure through which food passes and is processed.
Identifier: GO:0048621
Parent terms: is a post-embryonic animal morphogenesis; part of digestive tract morphogenesis
